Organism: Homo sapiens
Source: GenCC gene-disease validity submissions

Genes (1):
- SDHA (succinate dehydrogenase complex flavoprotein subunit A): strong (autosomal dominant, Ambry Genetics); definitive (autosomal dominant, Illumina) PMID:20301715 PMID:20484225; strong (autosomal dominant, Labcorp Genetics (formerly Invitae)) PMID:20484225 PMID:21752896; strong (autosomal dominant, PanelApp Australia) PMID:7550341 PMID:10976639; 1 more

Disease: pheochromocytoma/paraganglioma syndrome 5
Identifier: MONDO:0013602
